Organism: Homo sapiens
Source: miEAA, GO Annotations indirect mature

microRNAs (1):
hsa-miR-1-3p

microRNA set: vesicle localization (GO:0051648)
